CANL
Caenorhabditis elegans, Alliance of Genome Resources curated wild-type expression

Process runs along excretory canal, no synapses, essential for survival

Identifier: WBbt:0004949
Parent terms: is a CAN

Genes expressed here (113):
- ace-3 (Carboxylic ester hydrolase): (Nematoda Life Stage, in situ reporter) PMID:12911746
- acs-1 (Medium-chain acyl-CoA ligase ACSF2, mitochondrial): (adult Ce, in situ reporter) PMID:22426533
- acy-2 (adenylate cyclase): (Nematoda Life Stage, in situ reporter) PMID:9724641
- add-1 (Adducin-related protein 1;Class II aldolase/adducin N-terminal domain-containing protein): (Nematoda Life Stage, in situ reporter) PMID:22307086
- ags-3 (Activator of G protein signaling;TPR_REGION domain-containing protein;Tetratricopeptide repeat protein 28): (Nematoda Life Stage, in situ reporter) PMID:21832186
- ari-1.1 (E3 ubiquitin-protein ligase ari-1.1): (Nematoda Life Stage, in situ reporter) PMID:16457801
- ben-1 (Tubulin beta chain): (Nematoda Life Stage, in situ reporter) PMID:26291158
- bicd-1 (Protein bicaudal D homolog): (Nematoda Life Stage, in situ reporter) PMID:24098140
- C33A11.2 (Aa_trans domain-containing protein): (Nematoda Life Stage, in situ reporter) PMID:24098140
- cah-2 (Putative carbonic anhydrase-like protein 2): (Nematoda Life Stage, in situ reporter) PMID:21435556
- cam-1 (Tyrosine-protein kinase receptor cam-1): (Nematoda Life Stage, in situ reporter) PMID:10476968
- cat-1 (Major facilitator superfamily (MFS) profile domain-containing protein): (Nematoda Life Stage, immunohistochemistry) PMID:9870940
- ced-10 (Ras-related protein ced-10): (Nematoda Life Stage, in situ reporter) PMID:11714673
- ceh-10 (Homeobox protein ceh-10): (Nematoda Life Stage, in situ reporter) PMID:22006307; (Nematoda Life Stage, in situ reporter) PMID:7789259; 1 more
- ceh-100 (Homeobox domain-containing protein): (L4 larva Ce, expression assay) PMID:32814896
- ceh-21 (Homeobox protein ceh-21): (L4 larva Ce, in situ reporter) PMID:32814896
- ceh-23 (Homeobox protein ceh-23): (Nematoda Life Stage, in situ reporter) PMID:15539493; (L4 larva Ce, expression assay) PMID:32814896
- ceh-30 (Homeobox protein ceh-30): (L4 larva Ce, in situ reporter) PMID:32814896
- ceh-38 (Homeobox protein ceh-38;One cut domain family member): (L4 larva Ce, in situ reporter) PMID:32814896
- ceh-39 (Homeobox protein ceh-39): (L4 larva Ce, in situ reporter) PMID:32814896
- ceh-41 (Homeobox domain-containing protein): (L4 larva Ce, in situ reporter) PMID:32814896
- ceh-43 (Homeobox domain-containing protein;Homeobox protein ceh-43): (L4 larva Ce, in situ reporter) PMID:32814896; (Nematoda Life Stage, in situ reporter) PMID:11747075
- ceh-44 (Homeobox protein cut-like ceh-44): (L4 larva Ce, expression assay) PMID:32814896
- ceh-48 (One cut domain family member): (L4 larva Ce, in situ reporter) PMID:32814896
- ceh-58 (Homeobox domain-containing protein): (L4 larva Ce, expression assay) PMID:32814896
- ceh-74 (Homeobox domain-containing protein): (L4 larva Ce, in situ reporter) PMID:32814896
- ceh-82 (Homeobox domain-containing protein): (L4 larva Ce, in situ reporter) PMID:32814896
- ceh-88 (Homeobox domain-containing protein): (L4 larva Ce, in situ reporter) PMID:32814896
- ceh-89 (Homeodomain-only protein): (L4 larva Ce, expression assay) PMID:32814896
- cle-1 (Collagen alpha-1(XVIII) chain;Endostatin domain-containing protein;Fibronectin type-III domain-containing protein): (Nematoda Life Stage, in situ reporter) PMID:11257122
- crml-1 (CARMIL pleckstrin homology domain-containing protein): (Nematoda Life Stage, in situ reporter) PMID:19244282; (Nematoda Life Stage, in situ reporter) PMID:21611156
- cwn-1 (Protein Wnt-1): (Nematoda Life Stage, RNA in situ) PMID:21653614
- dbl-1 (Protein dbl-1): (Nematoda Life Stage, in situ reporter) PMID:9847238; (Nematoda Life Stage, in situ reporter) PMID:10021351
- dop-4 (Dopamine receptor 4): (Nematoda Life Stage, in situ reporter) PMID:16001968
- dve-1 (Homeobox protein dve-1): (L4 larva Ce, in situ reporter) PMID:32814896
- dyf-5 (Serine/threonine-protein kinase dyf-5): (Nematoda Life Stage, in situ reporter) PMID:17420466
- efn-4 (Ephrin-4): (Nematoda Life Stage, in situ reporter) PMID:26903502
- elpc-1 (Elongator complex protein 1): (Nematoda Life Stage, in situ reporter) PMID:19593383
- elpc-3 (Elongator complex protein 3): (Nematoda Life Stage, in situ reporter) PMID:19593383
- eor-1 (C2H2-type domain-containing protein;Zinc finger protein): (Nematoda Life Stage, in situ reporter) PMID:15355793
- eor-2 (EOR-2): (Nematoda Life Stage, in situ reporter) PMID:15355793
- exl-1 (Chloride intracellular channel exl-1): (Nematoda Life Stage, in situ reporter) PMID:16737711
- fntb-1 (Protein farnesyltransferase subunit beta): (Nematoda Life Stage, in situ reporter) PMID:27300162
- frpr-18 (FMRFamide peptide receptor frpr-18): (Nematoda Life Stage, in situ reporter) PMID:27585848
- goa-1 (Guanine nucleotide-binding protein G(o) subunit alpha): (Nematoda Life Stage, in situ reporter) PMID:7886454
- gpa-10 (Guanine nucleotide-binding protein alpha-10 subunit): (Nematoda Life Stage, in situ reporter) PMID:10192394
- gpa-14 (Guanine nucleotide-binding protein alpha-14 subunit): (Nematoda Life Stage, in situ reporter) PMID:10192394
- gsa-1 (Guanine nucleotide-binding protein G(s) subunit alpha): (Nematoda Life Stage, in situ reporter) PMID:9203577
- hbl-1 (C2H2-type domain-containing protein;Hunchback-like protein): (Nematoda Life Stage, in situ reporter) PMID:9917360
- igcm-1 (B-cell receptor CD22-like): (Nematoda Life Stage, in situ reporter) PMID:19341471
- inx-12 (Innexin-12): (Nematoda Life Stage, in situ reporter) PMID:19621339
- inx-13 (Innexin): (Nematoda Life Stage, in situ reporter) PMID:19621339
- inx-3 (Innexin-3): (Nematoda Life Stage, in situ reporter) PMID:19621339
- inx-7 (Innexin;Innexin-7): (Nematoda Life Stage, in situ reporter) PMID:19621339
- kal-1 (WAP-type 'four-disulfide core): (Nematoda Life Stage, in situ reporter) PMID:11493519; (Nematoda Life Stage, in situ reporter) PMID:11874923; 1 more
- kin-29 (Serine/threonine-protein kinase kin-29): (Nematoda Life Stage, in situ reporter) PMID:15840165; (Nematoda Life Stage, in situ reporter) PMID:31619445
- lag-2 (Protein lag-2): (Nematoda Life Stage, in situ reporter) PMID:21596897
- let-756 (Protein let-756): (Nematoda Life Stage, in situ reporter) PMID:15199049
- lgc-53 (Neur_chan_memb domain-containing protein): (Nematoda Life Stage, in situ reporter) PMID:27984591
- lgc-58 (Ligand-Gated ion Channel): (Nematoda Life Stage, in situ reporter)
- lin-14 (Protein lin-14): (Nematoda Life Stage, immunohistochemistry) PMID:2922060; (Nematoda Life Stage, immunohistochemistry) PMID:1916265
- lin-2 (Protein lin-2): (Nematoda Life Stage, in situ reporter) PMID:27172328
- lin-41 (Protein lin-41): (Nematoda Life Stage, expression assay) PMID:35622497
- lrk-1 (Leucine-rich repeat serine/threonine-protein kinase 1): (Nematoda Life Stage, in situ reporter) PMID:19251702
- magi-1 (Guanylate kinase;Membrane-associated guanylate kinase, WW and PDZ domain-containing protein 2;PDZ domain-containing protein): (Nematoda Life Stage, in situ reporter) PMID:19551147
- mig-10 (Abnormal cell migration protein 10): (Nematoda Life Stage, in situ reporter) PMID:16563765
- mig-14 (Protein wntless homolog): (Nematoda Life Stage, in situ reporter) PMID:18160347
- mig-2 (Ras-related C3 botulinum toxin substrate 1;Signal recognition particle protein): (Nematoda Life Stage, in situ reporter) PMID:9298900
- mig-6 (Papilin): (Nematoda Life Stage, in situ reporter) PMID:20805556; (Nematoda Life Stage, expression assay) PMID:19297413
- mtm-9 (Myotubularin-related protein 9): (Nematoda Life Stage, in situ reporter) PMID:21076391
- nck-1 (NCK (Non-Catalytic region of tyrosine Kinase) adaptor protein family): (Nematoda Life Stage, in situ reporter) PMID:21443870
- nefr-1 (Protein kinase domain-containing protein): (Nematoda Life Stage, in situ reporter) PMID:31622527
- nipi-3 (Protein nipi-3): (Nematoda Life Stage, in situ reporter) PMID:18394898
- nlp-10 (Neuropeptide-Like Protein): (Nematoda Life Stage, in situ reporter) PMID:11717458
- nlp-15 (Neuropeptide-Like Protein): (Nematoda Life Stage, in situ reporter) PMID:11717458
- nrps-1 (Fatty acid synthase): (Nematoda Life Stage, in situ reporter) PMID:27501395
- nsy-7 (Transcription factor nsy-7): (L4 larva Ce, in situ reporter) PMID:32814896
- ooc-5 (Torsin-like protein): (Nematoda Life Stage, in situ reporter) PMID:24098140
- pak-1 (Serine/threonine-protein kinase pak-1): (Nematoda Life Stage, RNA in situ) PMID:23994474; (Nematoda Life Stage, in situ reporter) PMID:23019370; 1 more
- pink-1 (Serine/threonine-protein kinase pink-1, mitochondrial): (Nematoda Life Stage, in situ reporter) PMID:19251702
- pks-1 (Fatty acid synthase): (Nematoda Life Stage, in situ reporter) PMID:27501395
- plr-1 (putative E3 ubiquitin-protein ligase plr-1): (Nematoda Life Stage, in situ reporter) PMID:24401370
- pnc-1 (nicotinamidase): (Nematoda Life Stage, in situ reporter) PMID:24753121
- pod-2 (acetyl-CoA carboxylase;biotin carboxylase): (Nematoda Life Stage, expression assay) PMID:32735213
- rbm-5 (RNA-binding protein 5): (Nematoda Life Stage, in situ reporter) PMID:30295127
- rep-1 (Rab proteins geranylgeranyltransferase component A 1): (Nematoda Life Stage, in situ reporter) PMID:19090809
- ric-19 (Resistance to inhibitors of cholinesterase protein 19): (Nematoda Life Stage, in situ reporter) PMID:26291158
- ric-4 (Synaptosomal-associated protein): (Nematoda Life Stage, in situ reporter) PMID:26291158
- ser-2 (G-protein coupled receptors family 1 profile domain-containing protein;Tyramine receptor Ser-2): (Nematoda Life Stage, in situ reporter) PMID:14568548
- snb-1 (Synaptobrevin-1): (Nematoda Life Stage, in situ reporter) PMID:26291158
- sqr-1 (G-protein coupled receptors family 1 profile domain-containing protein;Putative G-protein coupled receptor F59B2.13): (Nematoda Life Stage, in situ reporter) PMID:7581455
- srb-16 (Serpentine receptor class beta-16): (Nematoda Life Stage, in situ reporter) PMID:29293491
- srd-32 (Serpentine receptor class delta-32): (Nematoda Life Stage, in situ reporter) PMID:29293491
- srv-1 (Serpentine receptor class V-1): (Nematoda Life Stage, in situ reporter) PMID:29293491
- svh-5 (ETS domain-containing protein;Ets-domain protein): (Nematoda Life Stage, in situ reporter) PMID:11175356
- syd-2 (Liprin-alpha): (Nematoda Life Stage, in situ reporter) PMID:26291158
- tbb-1 (Tubulin beta chain): (Nematoda Life Stage, in situ reporter) PMID:26291158
- ten-1 (EGF-like domain-containing protein;Teneurin-1;Tox-GHH domain-containing protein): (Nematoda Life Stage, in situ reporter) PMID:15936327
- tiam-1 (DH domain-containing protein): (Nematoda Life Stage, in situ reporter) PMID:22570618
- tps-1 (Alpha,alpha-trehalose-phosphate synthase): (Nematoda Life Stage, in situ reporter) PMID:33673074
- trak-1 (HAP1 N-terminal domain-containing protein): (Nematoda Life Stage, in situ reporter) PMID:18592415
- tyra-2 (Tyramine receptor tyra-2): (Nematoda Life Stage, in situ reporter) PMID:15953361
- unc-108 (Ras-related protein Rab-2): (Nematoda Life Stage, in situ reporter) PMID:26291158
- unc-129 (BMP-like protein unc-129): (Nematoda Life Stage, in situ reporter) PMID:9685266
- unc-31 (Calcium-dependent secretion activator): (Nematoda Life Stage, in situ reporter) PMID:26291158
- unc-39 (Homeobox protein unc-39): (Nematoda Life Stage, in situ reporter) PMID:15282156
- unc-64 (Syntaxin-1A homolog): (Nematoda Life Stage, in situ reporter) PMID:26291158
- unc-69 (Short coiled-coil protein;Short coiled-coil protein homolog): (Nematoda Life Stage, in situ reporter) PMID:16725058
- unc-73 (CRAL-TRIO domain-containing protein;DH domain-containing protein;Rho guanine nucleotide exchange factor 26;Triple functional domain protein): (Nematoda Life Stage, in situ reporter) PMID:9529254
- unc-76 (MitMem_reg domain-containing protein;UNC-76): (Nematoda Life Stage, immunohistochemistry) PMID:9096408
- unc-9 (Innexin;Innexin unc-9): (Nematoda Life Stage, in situ reporter) PMID:19621339
- vab-8 (Kinesin-like protein vab-8): (Nematoda Life Stage, immunohistochemistry) PMID:9581759
- ZC506.1 (alpha-1,2-Mannosidase): (Nematoda Life Stage, in situ reporter) PMID:35192599
